Ochromonas danica: curated Gene Ontology annotations
Source: UniProt-GOA
Evidence codes: EXP inferred from experiment

inorganic diphosphate phosphatase activity (molecular function, GO:0004427)
- P81988 (Inorganic pyrophosphatase): enables, EXP PMID:16313235
